LINC00479
Homo sapiens, Enrichr library lncHUB lncRNA Co-Expression

Set type: genes whose expression correlates most with the named gene across public RNA-seq samples
Resource: https://amp.pharm.mssm.edu/lnchub/

Genes (100):
- IGSF6 (immunoglobulin superfamily member 6)
- C13orf42 (chromosome 13 open reading frame 42)
- AEN (apoptosis enhancing nuclease)
- ERVW-1 (endogenous retrovirus group W member 1, envelope)
- TSPYL6 (TSPY like 6)
- NANOG (Nanog homeobox)
- OR51I1 (olfactory receptor family 51 subfamily I member 1)
- HIC2 (HIC ZBTB transcriptional repressor 2)
- HYAL4 (hyaluronidase 4)
- LUZP4 (leucine zipper protein 4)
- IL12B (interleukin 12B)
- RBMXL3 (RBMX like 3)
- IQCF5 (IQ motif containing F5)
- IQCF1 (IQ motif containing F1)
- RBM46 (RNA binding motif protein 46)
- ZNF705G (zinc finger protein 705G)
- PRR23A (proline rich 23A)
- MKRN1 (makorin ring finger protein 1)
- TCL1A (TCL1 family AKT coactivator A)
- TPTE2 (transmembrane phosphoinositide 3-phosphatase and tensin homolog 2)
- DDX4 (DEAD-box helicase 4)
- HTRA4 (HtrA serine peptidase 4)
- OOEP (oocyte expressed protein)
- TPTE (transmembrane phosphatase with tensin homology)
- SOCS4 (suppressor of cytokine signaling 4)
- GIP (gastric inhibitory polypeptide)
- IGSF5 (immunoglobulin superfamily member 5)
- SPATA22 (spermatogenesis associated 22)
- DDX43 (DEAD-box helicase 43)
- CLEC4E (C-type lectin domain family 4 member E)
- RPL10L (ribosomal protein L10 like)
- HDGFL1 (HDGF like 1)
- NLRP9 (NLR family pyrin domain containing 9)
- GPHA2 (glycoprotein hormone subunit alpha 2)
- TBXT (T-box transcription factor T)
- PIWIL2 (piwi like RNA-mediated gene silencing 2)
- MSH2 (mutS homolog 2)
- SPMIP9 (sperm microtubule inner protein 9)
- FAM124B (family with sequence similarity 124 member B)
- MMP25 (matrix metallopeptidase 25)
- CPEB1 (cytoplasmic polyadenylation element binding protein 1)
- RNF17 (ring finger protein 17)
- ZNF705D (zinc finger protein 705D)
- L1TD1 (LINE1 type transposase domain containing 1)
- TSPY4 (testis specific protein Y-linked 4)
- TSPY3 (testis specific protein Y-linked 3)
- C1orf146 (chromosome 1 open reading frame 146)
- TSPY10 (testis specific protein Y-linked 10)
- PHC1 (polyhomeotic homolog 1)
- TRIML2 (tripartite motif family like 2)
- ANHX (anomalous homeobox)
- VENTX (VENT homeobox)
- DMRT1 (doublesex and mab-3 related transcription factor 1)
- TSPY1 (testis specific protein Y-linked 1)
- C6orf163 (chromosome 6 open reading frame 163)
- EZHIP (EZH inhibitory protein)
- ZAR1L (zygote arrest 1 like)
- PIF1 (PIF1 5'-to-3' DNA helicase)
- CLEC4D (C-type lectin domain family 4 member D)
- UNG (uracil DNA glycosylase)
- VRTN (vertebrae development associated)
- TRIM71 (tripartite motif containing 71)
- TSPY2 (testis specific protein Y-linked 2)
- ZFP42 (ZFP42 zinc finger protein)
- WDHD1 (WD repeat and HMG-box DNA binding protein 1)
- WDR62 (WD repeat domain 62)
- ZNF534 (zinc finger protein 534)
- ELAVL2 (ELAV like RNA binding protein 2)
- TCL1B (TCL1 family AKT coactivator B)
- NANOS3 (nanos C2HC-type zinc finger 3)
- TUBB8 (tubulin beta 8 class VIII)
- ZNF705B (zinc finger protein 705B)
- TDRD10 (tudor domain containing 10)
- PHTF2 (putative homeodomain transcription factor 2)
- TSPY9 (testis specific protein Y-linked 9)
- NR6A1 (nuclear receptor subfamily 6 group A member 1)
- POU5F1 (POU class 5 homeobox 1)
- GARIN1B (golgi associated RAB2 interactor 1B)
- HERC5 (HECT and RLD domain containing E3 ubiquitin protein ligase 5)
- USP6 (ubiquitin specific peptidase 6)
- CLEC6A (C-type lectin domain containing 6A)
- PIWIL1 (piwi like RNA-mediated gene silencing 1)
- SLC2A14 (solute carrier family 2 member 14)
- C19orf85 (chromosome 19 open reading frame 85)
- DAZL (deleted in azoospermia like)
- GDPD4 (glycerophosphodiester phosphodiesterase domain containing 4)
- BEND3 (BEN domain containing 3)
- ZNF99 (zinc finger protein 99)
- ASIC3 (acid sensing ion channel subunit 3)
- SALL4 (spalt like transcription factor 4)
- ACTRT1 (actin related protein T1)
- REC114 (REC114 meiotic recombination protein)
- DCAF4L2 (DDB1 and CUL4 associated factor 4 like 2)
- TUBB8B (tubulin beta 8B)
- DCAF4L1 (DDB1 and CUL4 associated factor 4 like 1)
- PTPN12 (protein tyrosine phosphatase non-receptor type 12)
- TSPY8 (testis specific protein Y-linked 8)
- TBPL2 (TATA-box binding protein like 2)
- RBMXL2 (RBMX like 2)
- SLC66A3 (solute carrier family 66 member 3)
